ring dermoid of cornea
Xenopus tropicalis, Alliance of Genome Resources disease annotations

A corneal disease characterized by annular limbal dermoids with corneal and conjunctival extension that has material basis in heterozygous mutation in the PITX2 gene on chromosome 4q25.

Identifier: DOID:0111548
Synonyms: bilateral, annular limbal dermoids with corneal and conjunctival extension; RDC; ring dermoid syndrome
Parent terms: is a autosomal dominant disease; is a corneal disease; is a dermoid cyst; is a conjunctival disease
Evidence codes: IEA electronic annotation

Associated genes (1):
- pitx2 (paired like homeodomain 2): implicated via orthology, IEA based on PITX2 (Hsa)
